Set: Carcinoid tumor
Species: Homo sapiens
Database: Enrichr library Rare Diseases AutoRIF ARCHS4 Predictions
Set type: genes associated with a disease
Resource: https://amp.pharm.mssm.edu/geneshot/

Genes (200):
TTYH3 SLC38A10 PPP1R12C PPP6R1 TPCN1 SRCAP NACC1 RRBP1 HCFC1 SUPT5H PPP6R2 LARP1 SKI HNRNPUL2 CHERP SZRD1 KLF16 ARHGAP35 RP11-958N24.1 FAM168B PLXNB2 SEPTIN9 CDC42BPB FBRS HDLBP
SLC4A2 MAZ CCAR2 TRIM28 FAM120A USP5 PLEKHM2 PCNX3 DVL3 TRAF7 ABCC1 GLUD1 PKD1P1 NUMA1 ACIN1 SCRIB DNM2 CHMP4B GANAB PPP1R9B PRR12 USP19 TRRAP KHSRP AGPAT3
HIRA TAF15 SUPT6H AKT1 GNA11 ARF3 PRKCSH TAOK2 PLCB3 P4HB CENPB SREBF2 ERF FBXL19 ILRUN TRAPPC10 HUWE1 CLPTM1 ARHGEF11 RUSF1 VAV2 INTS1 DHX37 MLEC SLC39A7
TMEM63B U2AF2 SDF4 AP3D1 CPSF7 RAVER1 CCDC71 ZDHHC5 SCAF1 KDM5C CIC GIT1 GAK ZNF865 ANAPC2 NCOR2 GBF1 ZNF664 NFE2L1 TMEM259 CD81 REPIN1 SYMPK PTBP1 DVL1
GATAD2A SURF4 PRRC2B PNPLA6 MYO1D REXO1 UBR4 RAD23B CSNK1G2 SMARCD1 ACTN4 TM9SF3 SLC27A4 SF1 HTT KIAA2013 GNB1 PTPN23 GSK3A TNPO2 APH1A UPF1 POLR2A POM121 CLIP2
BAG6 MPRIP INCENP BLTP2 CAPN15 ISY1-RAB43 ABL1 MOGS ARHGEF2 SRRM2 CLUH RPTOR NELFB ATP2A2 ANKRD52 PHRF1 LMNB2 GCN1 INF2 WDR81 ATN1 MAPKAPK2 LAMP1 RAPGEF1 LRRC59
GNB2 NUCB1 SBF1 AP1B1 HNRNPUL1 ATXN2L SENP3 CALR SEC61A1 XAB2 ZC3H7B ATP1A1 MINK1 MGAT4B CNOT3 PRPF8 CAPNS1 DCAF15 CARM1 OGFR NEURL4 BTBD2 EIF4G1 RAB35 STRN4
SNRNP70 ZNF768 CLCN7 CMTR1 PTPA INPPL1 EEF2 NDST1 ATXN7L3 USF2 PSMD3 PRRC2A ESRRA NOP9 SEC16A PRPF19 UBTF HNRNPL KHNYN TGOLN2 TBC1D9B SMG5 GTF3C1 CHPF2 DLST
